Set: Bipolar Disorder
Species: Homo sapiens
Database: Harmonizome dataset CTD Gene-Disease Associations
Description: A major affective disorder marked by severe mood swings (manic or major depressive episodes) and a tendency to remission and recurrence.. A major affective disorder marked by severe mood swings (manic or major depressive episodes) and a tendency to remission and recurrence (MeSH). (Experimental Factor Ontology, EFO_0000289)
Link: http://ctdbase.org/detail.go?type=disease&acc=MESH:D001714
Set type: disease
Association: gene-disease associations by manual literature curation
Measurement: association by literature curation

Genes (379):
TAC1, TRPC3, PVALB, TENM4, AKR1C4, NTNG2, NTNG1, SLC6A4, NR3C1, GRIK2, GRK3, TSHB, RELN, ANK3, INS, NDUFV2, SNAP25, DRD1, MTHFR, DRD5, CPLX1, SP4, BDNF, COMT, CACNA1C,
HTR2A, CPLX2, NTRK2, GSK3A, S100B, TACR1, SERPINA1, SLC5A3, POMC, TRPM2, PDE4B, GSK3B, NTRK1, CYP3A4, SLC22A2, PRL, KCNH2, DRD2, CAT, FOS, ABCB1, CASP3, CYP2D6, TNF, HTR2C,
CYP2C19, MAPK1, CRH, IL6, HTR1A, CYP3A5, MAPK3, TH, BCL2, BAX, HMGCS1, NUPR1, CREB1, NOS2, NPY, EGR1, SOD1, PENK, CYP2C9, GAD1, ASNS, VEGFA, JUN, IL1B, DBH,
MAOA, CYP1A2, MAOB, DEPP1, ARC, LSS, SOD2, DUSP1, INHBE, AVP, GFAP, IFNG, REN, AKT1, GABRA1, MAPK8, DRD3, GDPD3, SLC6A3, FOSB, PTGS2, NR3C2, CYP2B6, NR1I2, WIPI1,
CASP7, NFKB1, CYP2E1, IL1A, HOMER1, IL2, RELA, TAGLN, ABCC3, MMP9, IL10, CAMK2A, ALB, KCNJ3, OPRM1, KCNJ6, AGT, CCND1, ABCG2, RGS2, CALCA, FAS, CDKN1A, SERPINA3, ACHE,
HRH1, GABRG2, JUNB, GNAI2, ASAH1, CCL2, FNDC4, CTNNB1, SLC2A3, DDIT3, CYP2C8, SREBF1, PARP1, CDK5, NR0B2, TRH, STAT3, HSPA1A, LHB, HTR1B, CXCL8, HSD11B2, SCD, FABP1, MAP2,
PLCB1, CYP1A1, HMOX1, FOSL2, IL4, BCL2L1, ALDH1A1, CDKN1B, CNR1, PDYN, GSTP1, ABCC1, ICAM1, IGF1, EGR3, TGFB1, SLC6A2, TP53, PRKCB, LEP, CAMK4, RGS4, MYC, GH1, IL12B,
GAL, ABCB11, MAPK14, OXT, NR4A1, ADIPOQ, CCK, GSR, STAR, SLC18A2, SLC22A7, GRM5, EDN1, EIF4EBP1, SERPINI1, CDK4, CASP9, LDLR, LPL, SYT9, GAP43, NGF, SREBF2, GRIN1, EGFR,
MMP2, HPN, CYP2A6, OPRD1, ADRB1, NEFH, NPPA, ADORA2A, CREM, FGF2, PER1, SLC17A6, SCG2, PPARG, GOT2, MSMO1, UGT2B17, GRIN2A, SLC22A1, NOS1, MPO, ADRB2, DRD4, GAD2, MBP,
GRIN2B, GRIA1, NRN1, PRLR, NFE2L2, ABCC2, CASP4, GNAS, SGK1, SNCA, MMP13, GDNF, EGR2, SLC2A6, IL12A, APP, PCNA, CTSB, CCNA2, ATF4, CASP8, GAPDH, IL5, HMGCR, LMO7,
IGF1R, PLA2G4A, EFNB3, ATF3, PF4, SC5D, HSP90AA1, ADIPOR2, TFRC, ST13, KCNA1, CKB, TXN, CEBPA, FASN, IGSF1, INSIG1, TPH2, PDE10A, INSR, CXCL10, ME1, ELK1, GABRB2, EFNA2,
SLC19A1, CASP12, GRM1, SLC1A1, FSHB, TIMP1, FYN, CCL3, KCNJ5, E2F1, CDKN2A, MAP1B, IGFBP1, PPP1R1B, SULT1A1, JUND, GRIA2, GADD45A, PER2, HTR3A, HPS1, STAT1, DDIT4, CYP1B1, ERN1,
HSD11B1, VIM, MMP3, CTSD, SYT7, AP1S1, COL1A2, SLC22A4, CDKN2B, PCSK1N, COL1A1, PRKCD, GRIA3, NUCLEOLIN, SLC22A5, GPX1, HSF1, GPR88, RB1, ABCC4, OPRK1, ABAT, ADCY5, ANO3, SYT4,
HSD3B2, PPP3R1, VGF, NFE2L1, ADCY7, GSTM1, KLF4, CYCS, FOXO1, IL2RA, RAPGEF4, STRIP2, ADCY8, ATF2, SLC1A5, GCLC, SYP, PLCD4, ITGA5, PPP3CA, GPX3, HSPA1B, PRKCA, PRKAR2B, CACNA2D1,
ARPP21, DCAF8, CALM2, BIRC5, CRYAB, CHAC1, TKT, HSPA8, MMP1, GCLM, SDC4, EFNA1, CCND2, BMP4, TRIB3, PATJ, EFNA3, NTS, PLAT, G6PD, BAD, PHYH, PIGA, GABRA2, SLC17A7,
GRIK5, PHLDB1, RGS8, ID2
